# MP:0004977 increased B-1 B cell number

Organism: Mus musculus
Source: Enrichr library MGI Mammalian Phenotype 2017
Set type: genes associated with a phenotype

Genes (15):
Mir150, Ccr6, Nfkb2, Pdcd1, Siglecg, Sh2b2, Ptpn6, Spi1, Ptprc, Rac2, Lyn, Cxcl13, Cd22, Cd72, Igh-J
